invasive filamentous growth
Danio rerio, ZFIN single-gene phenotypes, by affected structure or process

The growth of colonies in filamentous chains of cells into a substrate.

Identifier: GO:0036267
Synonyms: invasive growth
Parent terms: is a growth of unicellular organism as a thread of attached cells
Aspect: biological process

Genes whose perturbation gives this phenotype (1):
- cyba (cytochrome b-245 alpha chain): (increased occurrence) cyba<sa11798/sa11798> ZDB-PUB-191115-1
